GO term: cyclic-nucleotide phosphodiesterase activity
Species: Macaca mulatta
Database: Gene Ontology annotations
Description: Catalysis of the reaction: a nucleoside cyclic phosphate + H2O = a nucleoside phosphate.
Identifier: GO:0004112
Parent terms: is a phosphoric diester hydrolase activity
Child terms with annotated genes: 2',3'-cyclic-nucleotide 3'-phosphodiesterase activity (1); 3',5'-cyclic-nucleotide phosphodiesterase activity (26); 2',3'-cyclic-nucleotide 2'-phosphodiesterase activity (1)
Aspect: molecular function
Evidence codes: IBA biological aspect of ancestor; IEA electronic annotation

Genes annotated directly (4):
- MPPED1 (metallophosphoesterase domain containing 1): enables, IBA
- MPPED2 (metallophosphoesterase domain containing 2): enables, IBA
- PDE7A (phosphodiesterase 7A): enables, IEA
- PDE7B (phosphodiesterase 7B): enables, IEA

Further genes annotated to more specific terms (26):
- PDE2A3
- CNP (2',3'-cyclic nucleotide 3' phosphodiesterase)
- PDE1A (phosphodiesterase 1A)
- PDE5A (phosphodiesterase 5A)
- ARAP1 (ArfGAP with RhoGAP domain, ankyrin repeat and PH domain 1)
- PDE9A (phosphodiesterase 9A)
- PDE8B (phosphodiesterase 8B)
- PDE1B (phosphodiesterase 1B)
- PDE11A (phosphodiesterase 11A)
- PDE3B (phosphodiesterase 3B)
- PDE6C (phosphodiesterase 6C)
- AGGF1 (angiogenic factor with G-patch and FHA domains 1)
- PDE2A (phosphodiesterase 2A)
- PDE6H (phosphodiesterase 6H)
- PDE6B (phosphodiesterase 6B)
- PDE4A (phosphodiesterase 4A)
- PDE3A (phosphodiesterase 3A)
- PDE4C (phosphodiesterase 4C)
- PDE4B (phosphodiesterase 4B)
- PDE8A (phosphodiesterase 8A)
- PDE6G (phosphodiesterase 6G)
- PDE10A (phosphodiesterase 10A)
- PDE1C (phosphodiesterase 1C)
- ADPRM (ADP-ribose/CDP-alcohol diphosphatase, manganese dependent)
- PDE4D (phosphodiesterase 4D)
- PDE6A (phosphodiesterase 6A)
